# tgm2

Organism: Homo sapiens
Source: Harmonizome dataset GeneRIF Biological Term Annotations
Set type: biological term
Association: gene-biological term associations from literature-supported statements describing functions of genes
Measurement: association by literature curation

transglutaminase 2. Transglutaminases are enzymes that catalyze the crosslinking of proteins by epsilon-gamma glutamyl lysine isopeptide bonds. While the primary structure of transglutaminases is not conserved, they all have the same amino acid sequence at their active sites and their activity is calcium-dependent. The protein encoded by this gene acts as a monomer, is induced by retinoic acid, and appears to be involved in apoptosis. Finally, the encoded protein is the autoantigen implicated in celiac disease. Two transcript variants encoding different isoforms have been found for this gene. [provided by RefSeq, Jul 2008] (NCBI Entrez Gene Database, 7052)

Genes (10):
MMP2, SDC4, MIR34A, BNIP3, ITGB1, CD24, TGM2, DMBT1, COL7A1, ESR1
